Organism: Sus scrofa
Source: Gene Ontology annotations
Aspect: biological process
Evidence codes: IBA biological aspect of ancestor; IEA electronic annotation; ISS sequence or structural similarity

Genes annotated directly (6):
- STAT3 (signal transducer and activator of transcription 3): involved in, ISS
- MCHR1 (melanin concentrating hormone receptor 1): involved in, ISS; IEA
- PPARD (peroxisome proliferator activated receptor delta): involved in, IBA; IEA
- PPARGC1A (PPARG coactivator 1 alpha): involved in, ISS; IBA; IEA
- LEPR (leptin receptor): involved in, IEA; ISS
- PRKAA1 (protein kinase AMP-activated catalytic subunit alpha 1): involved in, IEA; ISS

Genes annotated directly: involved in, IEA (15):
- ACACB (acetyl-CoA carboxylase beta)
- AMPD2 (adenosine monophosphate deaminase 2)
- CEBPA (CCAAT enhancer binding protein alpha)
- DLL1 (delta like canonical Notch ligand 1)
- EIF4G1 (eukaryotic translation initiation factor 4 gamma 1)
- FLCN (folliculin)
- GUCA2B (guanylate cyclase activator 2B)
- IRX3 (iroquois homeobox 3)
- LEP (leptin)
- NR1D2 (nuclear receptor subfamily 1 group D member 2)
- PASK (PAS domain containing serine/threonine kinase)
- RRP8 (ribosomal RNA processing 8)
- SQSTM1 (sequestosome 1)
- SUCNR1 (succinate receptor 1)
- TSKU (tsukushi, small leucine rich proteoglycan)

Genes annotated directly: involved in, IBA (4):
PPRC1, METRNL, PPARGC1B, GPR82

Further genes annotated to more specific terms (3):
CNTN2, WNK4, SCT

GO term: energy homeostasis
Any process involved in the balance between food intake (energy input) and energy expenditure.
Identifier: GO:0097009
Parent terms: is a multicellular organismal-level homeostasis
Child terms with annotated genes: response to dietary excess (4)
